Organism: Homo sapiens
Source: Enrichr library Azimuth 2023
Set type: marker genes of a cell type
Resource: https://azimuth.hubmapconsortium.org/

Genes (9):
MIP, CRYBB2, CRYBA4, LIM2, CRYGC, BFSP1, BFSP2, CRYAA, CRYBA1

Gene list: Fetal Development-L1-Lens Fibre Cells
